# ribosome biogenesis

Organism: Rattus norvegicus
Source: Gene Ontology annotations
Aspect: biological process
Evidence codes: IBA biological aspect of ancestor; IEA electronic annotation; ISO sequence orthology; ISS sequence or structural similarity

A cellular process that results in the biosynthesis of constituent macromolecules, assembly, and arrangement of constituent parts of ribosome subunits; includes transport to the sites of protein synthesis.

Genes annotated directly (12):
- Cul4b (cullin 4B): involved in, IBA; IEA; ISO
- Ddx31 (DEAD-box helicase 31): involved in, IBA; IEA; ISO
- Dhx37 (DEAH-box helicase 37): involved in, ISO
- Glul (glutamate-ammonia ligase): involved in, ISO
- Grwd1 (glutamate-rich WD repeat containing 1): involved in, ISS; IBA; ISO
- Ltv1 (LTV1 ribosome biogenesis factor): involved in, ISS
- Naf1 (nuclear assembly factor 1 ribonucleoprotein): involved in, IEA; ISS; IBA; ISO
- Nvl (nuclear VCP-like): involved in, ISO
- Pes1 (pescadillo ribosomal biogenesis factor 1): acts upstream of or within, ISO | involved in, IEA
- Rbisl1 (ribosomal biogenesis factor like 1): involved in, IEA; IBA; ISO
- Rps28 (ribosomal protein S28): involved in, ISS; ISO
- Urb2 (URB2 ribosome biogenesis homolog): involved in, IBA

Genes annotated directly: involved in, IEA (29):
- Ddx47 (DEAD-box helicase 47)
- Gar1 (GAR1 ribonucleoprotein)
- Sbds (Sbds, ribosome maturation factor)
- Rrs1 (regulator of ribosome synthesis 1)
- Tsr1 (TSR1, ribosome maturation factor)
- Wdr75 (WD repeat domain 75)
- Gtpbp10 (GTP binding protein 10)
- Nop10l2 (NOP10 ribonucleoprotein like 2)
- AABR07007121.1
- Imp3 (IMP U3 small nucleolar ribonucleoprotein 3)
- Rplp0l1 (ribosomal protein lateral stalk subunit P0 like 1)
- Nop10l1 (NOP10 ribonucleoprotein like 1)
- Snu13l1 (small nuclear ribonucleoprotein 13 like 1)
- LOC134486107 (large ribosomal subunit protein eL8-like)
- AABR07049918.1
- AC128901.1
- Noc4l (nucleolar complex associated 4 homolog)
- Mtg2 (mitochondrial ribosome-associated GTPase 2)
- Bms1 (BMS1 ribosome biogenesis factor)
- LOC134483817 (large ribosomal subunit protein eL8-like)
- Zscan12 (zinc finger and SCAN domain containing 12)
- Rplp0 (ribosomal protein lateral stalk subunit P0)
- Wdr12 (WD repeat domain 12)
- Krr1 (KRR1 small subunit processome component)
- Rpl7a (ribosomal protein L7A)
- Snu13 (small nuclear ribonucleoprotein 13)
- Rps6 (ribosomal protein S6)
- Bop1 (BOP1 ribosomal biogenesis factor)
- Nop10 (NOP10 ribonucleoprotein)

Genes annotated directly: acts upstream of or within, ISO (4):
- Aatf (apoptosis antagonizing transcription factor)
- Greb1l (GREB1 like retinoic acid receptor coactivator)
- Rrn3 (RNA polymerase I transcription factor RRN3)
- Surf6 (surfeit 6)

Genes annotated directly: involved in, IEA; ISO (5):
Rbis Cul4a Rbisl2 Rrp7a Xpo1

Shown not to apply (1):
- Abcf1 (ATP binding cassette subfamily F member 1): involved in, ISS; ISO

Further genes annotated to more specific terms (292):
1700009N14Rikl, AABR07025089.1, AABR07055527.1, Abt1, AC105531.1, Afg2a, Afg2b, Airim, Ak6, Alg9, Brix1, Bud23, Bysl, C1d, C1qbp, Cinp, Dcaf13, Ddx10, Ddx27, Ddx28, Ddx3x, Ddx49, Ddx52, Ddx55, Dhx29,
Dhx30, Dimt1, Dkc1, Dnttip2, Drosha, Ebna1bp2, Efl1, Eif1ax, Eif2a, Eif5, Eif5b, Eif6, Emg1, ENSRNOG00000064315, ENSRNOG00000069707, ENSRNOG00000070133, Eral1, Ercc2, Eri1, Eri2, Eri3, Esf1, Exosc1, Exosc10, Exosc2,
Exosc3, Exosc4, Exosc8, Exosc9, Fastkd2, Fau, Fbl, Fbll1, Fcf1, Fsaf1, Ftsj3, Gemin4, Gtf2h5, Gtf3a, Gtpbp4, Gtpbp6, Gtpbp8, Heatr1, Heatr3, Hnrnpm, Imp4, Kri1, Las1l, LOC100359505, LOC100364427,
LOC102548369, LOC102551819, LOC108353425, LOC120093118, LOC120093238, LOC120095010, LOC120097492, LOC120097744, LOC120100003, LOC120101650, LOC134478854, LOC134479437, LOC134479438, LOC134486984, Lsg1, Lsm6, Lsm6l1, Lto1, Lyar, Mak16, Malsu1, Mcat, Mdn1, Mettl15, Mettl17,
Mettl5, Mief1, Mphosph10, Mphosph6, Mpv17l2, Mrm1, Mrm2, Mrm3, Mrps2, Mrto4, Mterf3, Mterf4, Mtg1, Mtrex, Myef2, Myg1, Nat10, Ndufab1, Ngdn, Ngrn, Nhp2, Nip7, Nle1, Nmd3, Noa1,
Nob1, Noc2l, Nol10, Nol11, Nol6, Nol7, Nol8, Nol9, Nom1, Nop14, Nop16, Nop2, Nop53, Nop56, Nop58, Nop9, Npm1, Npm3, Nsa2, Nsun2, Nsun4, Nsun5, Nsun6, Nup160, Nup88,
Pak1ip1, Pdcd11, Pdcd2, Pelp1, Pih1d1, Pin4, Pno1, Pop1, Pop4, Ppan, Prkdc, Pwp1, Pwp2, Ran, Rasl2-9, Rbfa, Rbm34, Rcc1l, Rcl1, Rexo1, Rexo4, Rexo5, Riok1, Riok2, Riok3,
Rnasel, RNase_MRP, Rpf1, Rpf2, Rpl10l, Rpl11, Rpl14, Rpl14l2, Rpl24, Rpl26, Rpl27, Rpl35, Rpl35a, Rpl35al5, Rpl35al6, Rpl35al7, Rpl35al8, Rpl35l1, Rpl35l2, Rpl37, Rpl37l1, Rpl37l4, Rpl38, Rpl5, Rpl7,
Rpl7l1, Rpp40, Rps10, Rps11, Rps12, Rps12l1, Rps12l10, Rps12l12, Rps12l2, Rps12l4, Rps12l5, Rps12l7, Rps12l8, Rps13, Rps13l1, Rps14, Rps15, Rps15a, Rps16, Rps16-ps7, Rps16l1, Rps17, Rps19, Rps19bp1, Rps19l3,
Rps19l4, Rps2, Rps21, Rps23, Rps24, Rps25, Rps27, Rps27a, Rps27l, Rps27l3, Rps28-ps4, Rps28-ps5, Rps3a, Rps4x, Rps5, Rps7, Rps8, Rps9, Rps9l1, Rpsa, Rpusd2, Rpusd3, Rpusd4, Rrp1, Rrp15,
Rrp1b, Rrp36, Rrp9, Rsl24d1, Sart1, Sdad1, Sde2, Slx9, Spout1, Srfbp1, Tbl3, Tex54, Tfb1m, Tfb2m, Tma16, Trmt112, Tsr3, Tufm, Urb1, Utp11, Utp14a, Utp15, Utp18, Utp20, Utp23,
Utp25, Utp3, Utp4, Utp6, Wdr18, Wdr3, Wdr36, Wdr43, Wdr46, Wdr55, Wdr74, Xrcc5, Ybey, Zcchc4, Zfp574, Zfp622, Zfp622l1

Identifier: GO:0042254
Synonyms: ribosome biogenesis and assembly
Parent terms: is a ribonucleoprotein complex biogenesis
Child terms with annotated genes: ribosomal subunit export from nucleus (16); rRNA processing (215); ribosome assembly (73); ribosomal large subunit biogenesis (97); ribosomal small subunit biogenesis (142)
